CTB-179K24.4
Homo sapiens, miEAA, NPInter mature

microRNAs (5):
- hsa-miR-138-2-3p
- hsa-miR-28-3p
- hsa-miR-3139
- hsa-miR-665
- hsa-miR-708-3p
